Organism: Macaca mulatta
Source: Gene Ontology annotations
Aspect: biological process
Evidence codes: IEA electronic annotation

Genes annotated directly (1):
- RPL22 (ribosomal protein L22): involved in, IEA

GO term: translation at presynapse
Translation that occurs at the presynapse.
Identifier: GO:0140236
Parent terms: is a translation at synapse
